Organism: Homo sapiens
Source: miEAA, NPInter precursor

microRNAs (1):
hsa-mir-107

microRNA set: CTC-273B12.6
